GOBP_REGULATION_OF_ANGIOTENSIN_ACTIVATED_SIGNALING_PATHWAY
Mus musculus, MSigDB 2026.2.Mm, GO biological process

regulation of angiotensin-activated signaling pathway

Exact source: GO:0110061

Members (5):
Agt, Ppp3ca, Prkca, Rock1, Rock2
